# NLRP2 (NLR family pyrin domain containing 2)

Organism: Homo sapiens
Source: TransmiR v3, ChIP-seq

Level 2: binding at a promoter supported by high-throughput data (1):
- hsa-mir-4485
